Cerebrovascular Occlusion
Homo sapiens, DisGeNET, all sources

UMLS: C0596298
Class: Disease or Syndrome

Score 0.3 or more (2):
EDN1, PLAU

Score below 0.1, mostly text-mined (7):
ASCL1 EPHA4 GFAP NOTCH3 HTRA1 TEK KCNK10
